# protein domain specific binding (GO:0019904) (part 2 of 2)

Organism: Homo sapiens
Source: miEAA, GO Annotations indirect mature

microRNAs, continued:
hsa-miR-6838-3p, hsa-miR-548k, hsa-miR-920, hsa-miR-504-3p, hsa-miR-4672, hsa-miR-610, hsa-miR-30e-5p, hsa-miR-19a-3p, hsa-miR-1468-3p, hsa-miR-1205, hsa-miR-6511b-3p, hsa-miR-7106-5p, hsa-miR-4784, hsa-miR-3662, hsa-miR-659-5p, hsa-miR-586, hsa-miR-376b-3p, hsa-miR-145-3p, hsa-miR-190b-5p, hsa-miR-629-5p, hsa-miR-141-5p, hsa-miR-377-5p, hsa-miR-4536-5p, hsa-miR-374b-3p, hsa-miR-767-3p,
hsa-miR-34b-5p, hsa-miR-4666a-5p, hsa-miR-214-3p, hsa-miR-205-3p, hsa-miR-3119, hsa-miR-3659, hsa-miR-3606-5p, hsa-miR-4472, hsa-miR-4665-5p, hsa-miR-767-5p, hsa-miR-24-1-5p, hsa-miR-10b-5p, hsa-miR-1911-5p, hsa-miR-3605-3p, hsa-miR-143-5p, hsa-miR-564, hsa-miR-6894-5p, hsa-miR-30a-3p, hsa-miR-1301-3p, hsa-miR-1287-3p, hsa-miR-6808-3p, hsa-miR-625-5p, hsa-miR-186-5p, hsa-miR-28-5p, hsa-miR-548c-5p,
hsa-miR-550a-3p, hsa-miR-6503-3p, hsa-miR-889-3p, hsa-miR-324-3p, hsa-miR-4282, hsa-miR-887-3p, hsa-miR-624-5p, hsa-miR-766-5p, hsa-miR-181a-2-3p, hsa-miR-4777-5p, hsa-miR-378h, hsa-miR-410-3p, hsa-miR-519b-3p, hsa-miR-2467-3p, hsa-miR-6787-3p, hsa-miR-671-3p, hsa-miR-591, hsa-miR-497-5p, hsa-miR-8059, hsa-miR-5691, hsa-miR-8057, hsa-miR-578, hsa-miR-7845-5p, hsa-miR-8079, hsa-miR-6129,
hsa-miR-324-5p, hsa-miR-125a-3p, hsa-miR-4538, hsa-miR-211-5p, hsa-miR-331-3p, hsa-miR-448, hsa-miR-5008-3p, hsa-miR-6816-5p, hsa-miR-483-3p, hsa-miR-4659b-5p, hsa-miR-4251, hsa-miR-4763-5p, hsa-let-7e-5p, hsa-miR-605-3p, hsa-miR-4311, hsa-miR-548a-3p, hsa-miR-7156-3p, hsa-miR-6847-3p, hsa-miR-30d-5p, hsa-miR-4639-5p, hsa-miR-649, hsa-miR-498-5p, hsa-miR-548z, hsa-miR-5697, hsa-miR-3690,
hsa-miR-7113-5p, hsa-miR-3663-3p, hsa-miR-6746-5p, hsa-miR-328-5p, hsa-miR-6746-3p, hsa-miR-4478, hsa-miR-524-3p, hsa-miR-1185-1-3p, hsa-miR-1228-3p, hsa-miR-22-3p, hsa-miR-4700-5p, hsa-miR-433-3p, hsa-miR-1236-3p, hsa-miR-520c-3p, hsa-miR-8063, hsa-miR-429, hsa-miR-890, hsa-miR-372-3p, hsa-miR-661, hsa-miR-3158-3p, hsa-miR-92b-3p, hsa-miR-5696, hsa-miR-655-5p, hsa-miR-4284, hsa-miR-575,
hsa-miR-452-3p, hsa-miR-3175, hsa-miR-873-5p, hsa-miR-6756-5p, hsa-miR-8070, hsa-miR-4476, hsa-miR-520d-3p, hsa-miR-4274, hsa-miR-3145-3p, hsa-miR-3691-5p, hsa-miR-6856-3p, hsa-miR-6846-5p, hsa-miR-6814-3p, hsa-miR-562, hsa-miR-6512-3p, hsa-miR-4691-3p, hsa-miR-421, hsa-miR-518a-5p, hsa-miR-8062, hsa-miR-4328, hsa-miR-4462, hsa-miR-892b, hsa-miR-8065, hsa-miR-4529-3p, hsa-miR-6764-3p,
hsa-miR-587, hsa-miR-450a-1-3p, hsa-miR-6791-3p, hsa-miR-577, hsa-miR-3134, hsa-miR-527, hsa-miR-5580-3p, hsa-miR-6849-3p, hsa-miR-197-3p, hsa-miR-30c-2-3p, hsa-miR-30b-5p, hsa-let-7i-5p, hsa-miR-196b-5p, hsa-miR-411-3p, hsa-miR-4292, hsa-miR-5003-3p, hsa-let-7c-3p, hsa-miR-638, hsa-miR-503-5p, hsa-miR-3153, hsa-miR-3692-3p, hsa-miR-4659a-5p, hsa-miR-194-3p, hsa-miR-4261, hsa-miR-6890-3p,
hsa-miR-5589-5p, hsa-miR-3122, hsa-miR-4667-3p, hsa-miR-519a-5p, hsa-miR-1303, hsa-miR-4537, hsa-miR-184, hsa-miR-4731-5p, hsa-miR-642a-5p, hsa-miR-4425, hsa-miR-589-3p, hsa-miR-1263, hsa-miR-5010-5p, hsa-let-7b-5p, hsa-miR-5010-3p, hsa-miR-4305, hsa-miR-6872-3p, hsa-miR-6722-3p, hsa-miR-6715a-3p, hsa-miR-371b-5p, hsa-miR-4433a-3p, hsa-miR-6809-3p, hsa-miR-4999-3p, hsa-miR-4516, hsa-miR-6871-5p,
hsa-miR-6782-3p, hsa-miR-4793-5p, hsa-miR-6088, hsa-miR-499a-5p, hsa-miR-3976, hsa-miR-365a-3p, hsa-miR-4641, hsa-miR-183-5p, hsa-miR-548az-5p, hsa-miR-6729-5p, hsa-miR-554, hsa-miR-500b-5p, hsa-miR-296-3p, hsa-miR-4430, hsa-miR-299-3p, hsa-miR-6731-3p, hsa-miR-4708-3p, hsa-miR-1587, hsa-miR-513b-5p, hsa-miR-1278, hsa-miR-6500-3p, hsa-miR-320d, hsa-miR-548ab, hsa-miR-4755-5p, hsa-miR-302c-5p,
hsa-miR-4652-5p, hsa-miR-548d-3p, hsa-miR-6840-3p, hsa-miR-224-3p, hsa-miR-450b-5p, hsa-miR-3911, hsa-miR-6513-5p, hsa-miR-6831-5p, hsa-miR-3194-3p, hsa-miR-3915, hsa-miR-1229-3p, hsa-miR-376c-3p, hsa-miR-4729, hsa-miR-3185, hsa-miR-224-5p, hsa-miR-450b-3p, hsa-miR-3650, hsa-miR-18b-5p, hsa-miR-3654, hsa-miR-548ar-3p, hsa-miR-29b-3p, hsa-miR-616-5p, hsa-miR-642a-3p, hsa-miR-548n, hsa-miR-5197-3p,
hsa-miR-141-3p, hsa-miR-6895-3p, hsa-miR-425-5p, hsa-miR-6829-5p, hsa-miR-373-3p, hsa-miR-4802-3p, hsa-miR-149-3p, hsa-miR-510-3p, hsa-miR-504-5p, hsa-miR-2117, hsa-miR-3942-3p, hsa-miR-103a-3p, hsa-miR-4769-3p, hsa-miR-762, hsa-miR-6892-5p, hsa-miR-4420, hsa-miR-567, hsa-miR-3191-3p, hsa-miR-195-5p, hsa-miR-31-3p, hsa-miR-515-5p, hsa-miR-5590-3p, hsa-miR-190a-5p, hsa-miR-345-5p, hsa-miR-149-5p,
hsa-miR-4468, hsa-miR-1282, hsa-miR-1296-5p, hsa-miR-4728-5p, hsa-miR-138-5p, hsa-miR-5694, hsa-miR-548p, hsa-miR-548av-3p, hsa-miR-1272, hsa-miR-6505-5p, hsa-miR-6771-3p, hsa-miR-25-3p, hsa-miR-106a-5p, hsa-miR-4709-3p, hsa-miR-20a-5p, hsa-miR-1-3p, hsa-miR-620, hsa-miR-5089-3p, hsa-miR-378a-5p, hsa-miR-4747-3p, hsa-miR-5693, hsa-miR-15a-3p, hsa-miR-3179, hsa-miR-4726-3p, hsa-miR-6824-5p,
hsa-miR-4481, hsa-miR-5008-5p, hsa-miR-3978, hsa-miR-449a, hsa-miR-4291, hsa-miR-6851-3p, hsa-miR-377-3p, hsa-miR-6753-5p, hsa-miR-580-5p, hsa-miR-5584-3p, hsa-miR-7108-3p, hsa-miR-3148, hsa-miR-8052, hsa-miR-519e-3p, hsa-miR-548as-3p, hsa-miR-3689d, hsa-miR-765, hsa-miR-140-3p, hsa-miR-1322, hsa-miR-323a-3p, hsa-miR-5004-5p, hsa-miR-6802-3p, hsa-miR-455-5p, hsa-miR-5006-3p, hsa-miR-4799-5p,
hsa-miR-2052, hsa-miR-885-3p, hsa-miR-4330, hsa-miR-520f-3p, hsa-miR-202-5p, hsa-miR-8082, hsa-miR-4677-5p, hsa-miR-1185-5p, hsa-miR-4691-5p, hsa-miR-5087, hsa-miR-6791-5p, hsa-miR-548e-3p, hsa-miR-1253, hsa-miR-4496, hsa-miR-6770-5p, hsa-miR-4469, hsa-miR-3646, hsa-miR-1914-3p, hsa-miR-541-5p, hsa-miR-5100, hsa-miR-758-5p, hsa-miR-6867-3p, hsa-miR-513b-3p, hsa-miR-2276-5p, hsa-miR-4763-3p,
hsa-miR-320a-3p, hsa-miR-7112-5p, hsa-miR-3928-3p, hsa-miR-4322, hsa-miR-6859-5p, hsa-miR-6774-5p, hsa-miR-6869-5p, hsa-miR-5186, hsa-miR-526a-5p, hsa-miR-1179, hsa-miR-4535, hsa-miR-574-5p, hsa-miR-6810-3p, hsa-miR-3192-3p, hsa-miR-4699-5p, hsa-miR-3157-5p, hsa-miR-6799-3p, hsa-miR-501-5p, hsa-miR-130b-3p, hsa-miR-7976, hsa-miR-6796-3p, hsa-miR-99a-5p, hsa-miR-342-5p, hsa-miR-6502-5p, hsa-miR-4446-5p,
hsa-miR-648, hsa-miR-6888-5p, hsa-miR-127-3p, hsa-miR-744-5p, hsa-miR-1245b-3p, hsa-miR-550b-2-5p, hsa-miR-1286, hsa-miR-6765-5p, hsa-miR-3064-3p, hsa-miR-424-5p, hsa-miR-590-3p, hsa-miR-1323, hsa-miR-6745, hsa-miR-2113, hsa-miR-557, hsa-miR-5695, hsa-miR-7158-5p, hsa-miR-4676-3p, hsa-miR-409-3p, hsa-miR-374a-5p, hsa-miR-6766-5p, hsa-miR-4327, hsa-let-7f-5p, hsa-miR-675-5p, hsa-miR-3143,
hsa-miR-449c-5p, hsa-miR-670-5p, hsa-miR-4490, hsa-miR-199a-3p, hsa-miR-6818-3p, hsa-miR-7151-3p, hsa-miR-4742-3p, hsa-miR-1265, hsa-miR-6799-5p, hsa-miR-217-5p, hsa-miR-29a-3p, hsa-miR-6798-5p, hsa-miR-98-5p, hsa-miR-561-3p, hsa-miR-607, hsa-miR-7847-3p, hsa-miR-3907, hsa-miR-1470, hsa-miR-4453, hsa-miR-519e-5p, hsa-miR-3613-3p, hsa-miR-4486, hsa-miR-7705, hsa-miR-597-5p, hsa-miR-4269,
hsa-miR-6884-5p, hsa-miR-6511a-3p, hsa-miR-548x-5p, hsa-miR-4437, hsa-miR-3173-3p, hsa-miR-3128, hsa-miR-5699-5p, hsa-miR-7111-3p, hsa-miR-1260a, hsa-miR-6765-3p, hsa-miR-6862-3p, hsa-miR-548az-3p, hsa-miR-3169, hsa-miR-1236-5p, hsa-miR-181d-5p, hsa-miR-126-3p, hsa-miR-582-5p, hsa-miR-548ay-3p, hsa-miR-6758-3p, hsa-miR-338-5p, hsa-miR-32-3p, hsa-miR-4439, hsa-miR-6820-5p, hsa-miR-3975, hsa-miR-6815-3p,
hsa-miR-3191-5p, hsa-miR-5002-5p, hsa-miR-7107-5p, hsa-miR-181b-2-3p, hsa-miR-329-5p, hsa-miR-615-3p, hsa-miR-22-5p, hsa-miR-653-3p, hsa-miR-6861-3p, hsa-miR-6822-3p, hsa-miR-151a-5p, hsa-let-7a-2-3p, hsa-miR-4694-3p, hsa-miR-2355-3p, hsa-miR-1915-3p, hsa-miR-4289, hsa-miR-4273, hsa-miR-4320, hsa-miR-302f, hsa-miR-4675, hsa-miR-3689e, hsa-miR-206, hsa-miR-433-5p, hsa-miR-18a-3p, hsa-miR-512-3p,
hsa-miR-1295a, hsa-miR-4444, hsa-miR-222-3p, hsa-miR-573, hsa-miR-297, hsa-miR-6086, hsa-miR-93-5p, hsa-miR-493-3p, hsa-miR-7156-5p, hsa-miR-5692b, hsa-let-7f-2-3p, hsa-miR-4295, hsa-miR-4704-5p, hsa-miR-3188, hsa-miR-339-5p, hsa-miR-3617-3p, hsa-miR-4265, hsa-miR-7515, hsa-miR-544b, hsa-miR-4283, hsa-miR-137-3p, hsa-miR-4776-5p, hsa-miR-208b-5p, hsa-miR-367-3p, hsa-miR-4309,
hsa-miR-26a-5p, hsa-miR-769-5p, hsa-miR-384, hsa-miR-4447, hsa-miR-6733-5p, hsa-miR-3139, hsa-miR-5003-5p, hsa-miR-4678, hsa-miR-4526, hsa-miR-6778-3p, hsa-miR-4781-3p, hsa-miR-4480, hsa-miR-3681-3p, hsa-miR-6516-5p, hsa-miR-301b-3p, hsa-miR-2682-5p, hsa-miR-1180-3p, hsa-miR-200c-5p, hsa-miR-3667-3p, hsa-miR-4266, hsa-miR-215-3p, hsa-miR-1180-5p, hsa-miR-3155a, hsa-miR-3685, hsa-miR-507,
hsa-miR-5196-5p, hsa-miR-383-5p, hsa-miR-4520-2-3p, hsa-miR-506-3p, hsa-miR-4705, hsa-miR-30d-3p, hsa-miR-6815-5p, hsa-miR-424-3p, hsa-miR-5004-3p, hsa-miR-6803-5p, hsa-miR-3151-5p, hsa-miR-30e-3p, hsa-miR-181b-3p, hsa-miR-2467-5p, hsa-miR-635, hsa-miR-4681, hsa-miR-6499-3p, hsa-miR-135b-3p, hsa-miR-4733-5p, hsa-miR-1292-3p, hsa-miR-6826-3p, hsa-miR-4768-5p, hsa-miR-6887-3p, hsa-miR-522-5p, hsa-miR-486-5p,
hsa-miR-548au-3p, hsa-miR-4270, hsa-miR-4441, hsa-miR-3529-5p, hsa-miR-4531, hsa-miR-4418, hsa-miR-2116-5p, hsa-miR-106a-3p, hsa-miR-3672, hsa-miR-5585-5p, hsa-miR-548ar-5p, hsa-miR-4458, hsa-miR-4802-5p, hsa-miR-6873-3p, hsa-miR-548i, hsa-miR-208a-3p, hsa-miR-3941, hsa-miR-584-5p, hsa-miR-216b-3p, hsa-miR-6504-5p, hsa-miR-509-3-5p, hsa-miR-128-2-5p, hsa-miR-300, hsa-miR-4656, hsa-miR-4287,
hsa-miR-548aq-3p, hsa-miR-4644, hsa-miR-1909-5p, hsa-miR-7113-3p, hsa-miR-887-5p, hsa-miR-33b-5p, hsa-miR-4635, hsa-miR-330-3p, hsa-miR-6504-3p, hsa-miR-3925-3p, hsa-miR-4671-5p, hsa-miR-4477b, hsa-miR-3121-3p, hsa-miR-760, hsa-miR-3131, hsa-miR-216a-5p, hsa-miR-3913-5p, hsa-miR-511-5p, hsa-miR-331-5p, hsa-miR-10a-5p, hsa-miR-4772-5p, hsa-miR-136-3p, hsa-miR-145-5p, hsa-miR-7703, hsa-miR-125b-5p,
hsa-miR-4492, hsa-miR-4293, hsa-miR-5692a, hsa-miR-6776-3p, hsa-miR-1252-5p, hsa-miR-3657, hsa-miR-4723-5p, hsa-miR-493-5p, hsa-miR-4491, hsa-miR-192-5p, hsa-miR-96-3p, hsa-miR-3680-5p, hsa-miR-3620-3p, hsa-miR-6757-3p, hsa-miR-4785, hsa-miR-1912-3p, hsa-miR-5195-3p, hsa-miR-135a-5p, hsa-miR-4649-5p, hsa-miR-513a-3p, hsa-miR-101-5p, hsa-miR-2053, hsa-miR-7853-5p, hsa-miR-1324, hsa-miR-302b-3p,
hsa-miR-193a-5p, hsa-miR-3677-5p, hsa-miR-4710, hsa-miR-486-3p, hsa-miR-6780b-5p, hsa-miR-8083, hsa-miR-548c-3p, hsa-miR-6801-3p, hsa-miR-4517, hsa-miR-4723-3p, hsa-miR-93-3p, hsa-miR-3174, hsa-miR-6828-5p, hsa-miR-6719-3p, hsa-miR-185-5p, hsa-miR-454-3p, hsa-miR-676-3p, hsa-miR-651-3p, hsa-miR-7160-5p, hsa-miR-4279, hsa-miR-219b-3p, hsa-miR-629-3p, hsa-miR-3074-3p, hsa-miR-92a-3p, hsa-miR-588,
hsa-miR-519a-3p, hsa-miR-3678-3p, hsa-miR-3609, hsa-miR-627-3p, hsa-miR-6779-5p, hsa-miR-132-5p, hsa-miR-6507-3p, hsa-miR-139-5p, hsa-miR-3125, hsa-miR-6730-3p, hsa-miR-4741, hsa-miR-6822-5p, hsa-miR-34b-3p, hsa-miR-6085, hsa-miR-4789-3p, hsa-miR-202-3p, hsa-miR-182-3p, hsa-miR-548bb-3p, hsa-miR-422a, hsa-miR-1234-3p, hsa-miR-26a-1-3p, hsa-miR-3679-3p, hsa-miR-6817-5p, hsa-miR-4632-3p, hsa-miR-4260,
hsa-miR-581, hsa-miR-182-5p, hsa-miR-548d-5p, hsa-miR-3150b-3p, hsa-miR-548ah-3p, hsa-miR-6842-3p, hsa-miR-301a-5p, hsa-miR-455-3p, hsa-miR-3616-5p, hsa-miR-5692c, hsa-miR-6722-5p, hsa-miR-34a-5p, hsa-miR-1301-5p, hsa-miR-548l, hsa-miR-4695-3p, hsa-miR-3934-3p, hsa-miR-1207-5p, hsa-miR-4713-5p, hsa-miR-550a-3-5p, hsa-miR-555, hsa-miR-6754-5p, hsa-miR-216a-3p, hsa-miR-5698, hsa-miR-1270, hsa-miR-3680-3p,
hsa-miR-342-3p, hsa-miR-543, hsa-miR-4510, hsa-miR-4314, hsa-miR-6852-5p, hsa-miR-150-5p, hsa-miR-513c-3p, hsa-miR-7154-3p, hsa-miR-4683, hsa-miR-6839-3p, hsa-miR-3147, hsa-miR-4756-5p, hsa-miR-505-5p, hsa-miR-192-3p, hsa-miR-200a-3p, hsa-miR-132-3p, hsa-miR-30a-5p, hsa-miR-6818-5p, hsa-miR-6808-5p, hsa-miR-106b-5p, hsa-miR-6777-3p, hsa-miR-6870-5p, hsa-miR-4272, hsa-miR-7155-3p, hsa-miR-4524a-3p,
hsa-miR-511-3p, hsa-miR-4801, hsa-miR-4738-3p, hsa-miR-34c-5p, hsa-miR-7110-3p, hsa-miR-6876-5p, hsa-miR-4796-3p, hsa-miR-4475, hsa-miR-33b-3p, hsa-miR-378i, hsa-miR-450a-5p, hsa-miR-4697-5p, hsa-miR-936, hsa-miR-6507-5p, hsa-miR-556-5p, hsa-miR-4451, hsa-miR-4467, hsa-miR-215-5p, hsa-miR-8054, hsa-miR-4473, hsa-miR-6749-3p, hsa-miR-6760-3p, hsa-miR-6787-5p, hsa-miR-138-1-3p, hsa-miR-4786-5p,
hsa-miR-6837-3p, hsa-miR-1321, hsa-miR-1255b-5p, hsa-miR-552-3p, hsa-miR-1289, hsa-miR-4262, hsa-miR-548g-5p, hsa-miR-196a-3p, hsa-miR-6853-5p, hsa-miR-335-5p, hsa-miR-6873-5p, hsa-miR-3914, hsa-miR-6864-3p, hsa-miR-3127-3p, hsa-miR-7843-3p, hsa-miR-548ae-3p, hsa-miR-4505, hsa-miR-4794, hsa-miR-193b-3p, hsa-miR-4795-5p, hsa-miR-1208, hsa-miR-654-3p, hsa-miR-6851-5p, hsa-miR-376a-3p, hsa-miR-5688,
hsa-miR-6868-3p, hsa-miR-4735-5p, hsa-miR-1908-5p, hsa-miR-4650-3p, hsa-miR-6794-3p, hsa-miR-6780b-3p, hsa-miR-4290, hsa-miR-495-3p, hsa-miR-27b-3p, hsa-miR-548e-5p, hsa-miR-1256, hsa-miR-548aa, hsa-miR-105-5p, hsa-miR-1251-3p, hsa-miR-4325, hsa-miR-584-3p, hsa-miR-452-5p, hsa-miR-361-3p, hsa-miR-6743-5p, hsa-miR-892c-3p, hsa-miR-1225-3p, hsa-miR-6726-5p, hsa-miR-302c-3p, hsa-miR-6509-3p, hsa-miR-3926,
hsa-miR-223-5p, hsa-miR-1233-5p, hsa-miR-7851-3p, hsa-miR-6872-5p, hsa-miR-23a-3p, hsa-miR-6878-5p, hsa-miR-301b-5p, hsa-miR-328-3p, hsa-miR-378e, hsa-miR-548t-3p, hsa-miR-200c-3p, hsa-miR-520e-3p, hsa-miR-612, hsa-miR-210-3p, hsa-miR-3940-5p, hsa-miR-26a-2-3p, hsa-miR-7974, hsa-miR-5681a, hsa-miR-4761-5p, hsa-miR-3182, hsa-miR-593-5p, hsa-miR-8078, hsa-miR-4271, hsa-miR-151a-3p, hsa-miR-98-3p,
hsa-miR-124-3p, hsa-miR-103b, hsa-miR-6862-5p, hsa-miR-6740-5p, hsa-miR-21-5p, hsa-miR-4302
